Tumor thrombus
Homo sapiens, DisGeNET, all sources

UMLS: C3163918
Class: Disease or Syndrome

Score below 0.1, mostly text-mined (50):
AFP, ADAM17, CD274, ANXA2, ARSA, CD34, CDKN2A, CHAD, CLIC1, CRYGD, CTNNB1, TYMP, FN1, GGT1, CXCL3, HIF1A, FOXA2, IL15, ITGB4, EPCAM, NEU1, PLK1, PSMD10, PVR, STAT3,
VEGFA, VIM, VIP, BAP1, DNAH17, SPHK1, AIM2, SCO2, EBI3, SPON2, TMED3, RETREG1, SSH3, CEBPA-DT, MIR126, MIR148A, MIR21, MIR221, MIR449A, SNHG6, GGTLC5P, GGTLC3, GGT2P, GGTLC4P, H3P10
